sequence-specific dna binding rna polymerase ii transcription factor activity
Homo sapiens, Harmonizome dataset GO Molecular Function Annotations

Interacting selectively and non-covalently with a specific DNA sequence in order to modulate transcription by RNA polymerase II. The transcription factor may or may not also interact selectively with a protein or macromolecular complex. (Gene Ontology, GO_0000981)

Link: http://amigo.geneontology.org/amigo/term/GO:0000981
Set type: molecular function
Association: gene-molecular function associations from curated gene annotations
Measurement: association by literature curation

Genes (506):
AEBP1, AEBP2, AHR, AIRE, AKNA, ALX1, AR, ARHGAP35, ARID3A, ARID3B, ARID5B, ARNT, ARX, ASCL1, ASCL2, ATF1, ATF2, ATF3, ATF4, ATF5, ATOH1, BACH1, BACH2, BARHL1, BARHL2,
BARX2, BATF3, BCL11A, BCL11B, BCL6, BHLHA15, BHLHE22, BHLHE40, BHLHE41, BMAL1, BMAL2, BMPR1A, BRD8, BTG2, CARF, CC2D1A, CC2D1B, CDX1, CDX2, CDX4, CEBPA, CEBPB, CEBPD, CEBPE, CEBPG,
CEBPZ, CGGBP1, CHCHD3, CIRSR, CLOCK, CREB1, CREB3, CREB3L1, CREB3L2, CREB3L3, CREB3L4, CREB5, CREBBP, CRX, CSRNP1, CSRNP2, CSRNP3, CTCF, CTCFL, CUX1, DACH1, DBP, DDIT3, DDN, DLX3,
DLX4, DLX5, E2F4, E2F7, E2F8, E4F1, EAF2, EGR1, EGR2, EHF, ELF1, ELF2, ELF3, ELF4, ELF5, ELK1, ELK3, ELK4, EN1, EPAS1, ERF, ERG, ESR1, ESR2, ESRRA,
ESRRB, ESRRG, ESX1, ETS1, ETS2, ETV1, ETV2, ETV3, ETV3L, ETV4, ETV5, ETV6, ETV7, FEV, FLI1, FOXA1, FOXA2, FOXA3, FOXB1, FOXB2, FOXC1, FOXC2, FOXD1, FOXD2, FOXD3,
FOXD4, FOXD4L1, FOXD4L3, FOXD4L4, FOXD4L5, FOXD4L6, FOXE1, FOXE3, FOXF1, FOXF2, FOXH1, FOXI1, FOXI2, FOXJ1, FOXJ2, FOXJ3, FOXK1, FOXK2, FOXL1, FOXL2, FOXM1, FOXN1, FOXO1, FOXO3, FOXO4,
FOXP1, FOXP2, FOXP3, FOXP4, FOXQ1, FOXR1, FOXR2, FOXS1, FUBP1, FUBP3, GABPA, GATA1, GATA2, GATA3, GATA4, GATA5, GATA6, GCFC2, GCM1, GFI1, GLI1, GLI3, GLIS1, GLIS2, GLIS3,
GLMP, GPER1, GRHL1, GRHL3, GSX1, GTF2IRD1, GZF1, HAND1, HAND2, HCFC1, HES1, HES5, HEY1, HEY2, HEYL, HHEX, HIF1A, HMGA2, HNF1A, HNF1B, HNF4A, HNF4G, HNRNPK, HOXA10, HOXA5,
HOXA7, HOXB5, HOXC11, HOXC13, HOXD8, HOXD9, HSF1, HSF2, IFI16, INSM1, IRF1, IRF2, IRF4, IRF7, IRF8, JUN, JUNB, JUND, KLF11, KLF12, KLF15, KLF4, KLF5, LEF1, LMO2,
MAF, MAZ, MED1, MEF2A, MEF2C, MEF2D, MEIS1, MEIS2, MEIS3, MEOX1, MEOX2, MESP1, MITF, MIXL1, MKX, MLX, MNT, MSC, MSGN1, MSX1, MSX2, MTF1, MXD1, MYB, MYBL1,
MYBL2, MYC, MYF5, MYF6, MYOCD, MYOD1, MYOG, MYPOP, MZF1, NACC2, NEUROD1, NEUROD2, NEUROD6, NEUROG3, NFAT5, NFATC1, NFATC2, NFATC3, NFATC4, NFE2L1, NFE2L2, NFE2L3, NFIA, NFIB, NFIC,
NFIL3, NFIX, NFKB1, NFKB2, NFX1, NFXL1, NHLH1, NKX2-1, NKX2-5, NKX2-8, NKX3-1, NKX3-2, NKX6-1, NOBOX, NPAS4, NR0B1, NR1D1, NR1D2, NR1H2, NR1H3, NR1H4, NR1I2, NR1I3, NR2E1, NR2E3,
NR2F1, NR2F2, NR2F6, NR3C1, NR4A1, NR4A2, NR4A3, NR5A1, NR5A2, NR6A1, NRF1, NRL, OLIG2, ONECUT1, ONECUT2, ONECUT3, OTX1, OTX2, OVOL1, OVOL2, PAX2, PAX3, PAX4, PAX5, PAX6,
PAX7, PAX9, PAXBP1, PBX1, PCGF6, PDX1, PEG3, PGR, PHB1, PHOX2B, PITX1, PITX2, PITX3, PKNOX1, PLAG1, PLAGL1, PLAGL2, PLSCR1, POU1F1, POU2F1, POU2F3, POU4F1, POU4F2, POU4F3, POU5F1,
PPARA, PPARD, PPARG, PRDM1, PRDM5, PROX1, PTF1A, PTGER3, PTH, PURA, RARA, RARB, RARG, RAX, RBPJ, RBPJL, RCOR1, REL, RELA, RELB, REST, RFX1, RFX3, RFX4, RFX6,
RORA, RORC, RUNX1, RUNX2, RUNX3, RXRA, RXRB, RXRG, SATB1, SCAND1, SCRT2, SIX1, SIX3, SIX6, SKIL, SMAD1, SMAD2, SMAD3, SMAD4, SNAI1, SNAI2, SOX10, SOX11, SOX12, SOX14,
SOX15, SOX17, SOX18, SOX2, SOX21, SOX4, SOX5, SOX7, SOX8, SOX9, SP1, SP2, SP3, SP4, SPDEF, SPI1, SPIB, SPIC, SREBF2, SRF, SRY, STAT1, STAT3, STK16, SUB1,
TAL1, TARDBP, TBX2, TBX3, TBX5, TBXT, TCF12, TCF21, TCF3, TCF4, TEAD2, TFAM, TFAP2A, TFAP2B, TFAP2C, TFAP2D, TFAP2E, TFAP4, TFDP1, TFDP2, TFDP3, TGIF1, THRA, THRB, TLE4,
TP53, TP63, TP73, TWIST1, TXK, USF1, USF2, VDR, WT1, XBP1, YBX1, YBX3, YLPM1, YY1, ZBTB16, ZBTB20, ZBTB35, ZBTB4, ZFAT, ZFHX3, ZFP90, ZFPM1, ZFPM2, ZGPAT, ZIC3,
ZKSCAN2, ZKSCAN3, ZNF148, ZNF174, ZNF18, ZNF202, ZNF215, ZNF217, ZNF219, ZNF281, ZNF292, ZNF350, ZNF444, ZNF446, ZNF488, ZNF496, ZNF518B, ZNF536, ZNF576, ZNF639, ZNF641, ZNF746, ZNF750, ZNF770, ZSCAN1,
ZSCAN18, ZSCAN21, ZSCAN29, ZSCAN32, ZSCAN5A, ZSCAN5B
